Organism: Homo sapiens
Source: Harmonizome dataset GWAS Catalog SNP-Phenotype Associations
Set type: phenotype
Association: gene-phenotype associations by manual GWAS curation
Measurement: genetic association by data aggregation from genome-wide association and other genetic association studies

Genes (1):
- NALCN (sodium leak channel, non-selective)

Gene set: HIV-associated dementia
A HIV encephalopathy and is_a brain disease that results_in infection in adults located_in brain, has_agent Human immunodeficiency virus 1 or has_agent Human immunodeficiency virus 2. The infection has_symptom cognitive impairment, has_symptom motor dysfunction, has_symptom behavioral change, and has_symptom speech problems.. A brain disease and is_a HIV encephalopathy that results_in infection in adults located_in brain, has_agent Human immunodeficiency virus 1 or has_agent Human immunodeficiency virus 2. The infection has_symptom cognitive impairment, has_symptom motor dysfunction, has_symptom behavioral change, and has_symptom speech problems. (Experimental Factor Ontology, EFO_0002608)
Link: https://www.ebi.ac.uk/gwas/search?query=HIV-associated dementia
